Organism: Homo sapiens
Source: Harmonizome dataset GO Molecular Function Annotations 2015
Set type: molecular function

Genes (43):
- MYO1G (myosin IG)
- RS1 (retinoschisin 1)
- APBA1 (amyloid beta precursor protein binding family A member 1)
- SESTD1 (SEC14 and spectrin domain containing 1)
- TULP1 (TUB like protein 1)
- FRMPD4 (FERM and PDZ domain containing 4)
- ADAP2 (ArfGAP with dual PH domains 2)
- PARD3 (par-3 family cell polarity regulator)
- FCHO2 (FCH and mu domain containing endocytic adaptor 2)
- KCNJ2 (potassium inwardly rectifying channel subfamily J member 2)
- TIRAP (TIR domain containing adaptor protein)
- KCNJ1 (potassium inwardly rectifying channel subfamily J member 1)
- ALOX15 (arachidonate 15-lipoxygenase)
- TULP3 (TUB like protein 3)
- SYT1 (synaptotagmin 1)
- PHLDA3 (pleckstrin homology like domain family A member 3)
- PFN1 (profilin 1)
- SCIN (scinderin)
- LDLRAP1 (low density lipoprotein receptor adaptor protein 1)
- COMMD1 (copper metabolism domain containing 1)
- WASHC2C (WASH complex subunit 2C)
- ANXA2 (annexin A2)
- PLCB1 (phospholipase C beta 1)
- VIL1 (villin 1)
- SNX18 (sorting nexin 18)
- JPH2 (junctophilin 2)
- MYO1B (myosin IB)
- MARK1 (microtubule affinity regulating kinase 1)
- TWF1 (twinfilin actin binding protein 1)
- RAG2 (recombination activating 2)
- AMER1 (APC membrane recruitment protein 1)
- AMER2 (APC membrane recruitment protein 2)
- TTPA (alpha tocopherol transfer protein)
- SYTL2 (synaptotagmin like 2)
- TWF2 (twinfilin actin binding protein 2)
- RPH3A (rabphilin 3A)
- SLC9A1 (solute carrier family 9 member A1)
- MAPKAP1 (MAPK associated protein 1)
- KRIT1 (KRIT1 ankyrin repeat containing)
- PFN2 (profilin 2)
- ASAP1 (ArfGAP with SH3 domain, ankyrin repeat and PH domain 1)
- RAB35 (RAB35, member RAS oncogene family)
- DAB2 (DAB adaptor protein 2)

Gene list: phosphatidylinositol-4,5-bisphosphate binding
Interacting selectively and non-covalently with phosphatidylinositol-4,5-bisphosphate, a derivative of phosphatidylinositol in which the inositol ring is phosphorylated at the 4' and 5' positions. (Gene Ontology, GO_0005546)
Link: http://amigo.geneontology.org/amigo/term/GO:0005546
